MP_ABNORMAL_CIRCULATING_INTERLEUKIN_6_LEVEL
Mus musculus, MSigDB 2026.2.Mm, Mammalian Phenotype Ontology

anomaly in the amount in the blood of a cytokine that stimulates the growth and differentiation of B-cells and is also a growth factor for hybridomas and plasmacytomas, and is produced by many different cells including T-cells, monocytes and fibroblasts

Exact source: MP:0008595

Members (160):
Adamdec1, Adar, Adora2b, Ager, Arid5a, Arrb2, Ash1l, Atp7b, AW112010, Bag4, Bbs12, C1qtnf4, C3, C3ar1, C4bp, C5ar1, Cabin1, Cav1, Cd14, Cd19, Cebpb, Clic4, Colgalt2, Crh, Ctsc,
Cxcl5, Cxcr2, Cyrib, Dusp1, Dusp11, Dusp22, Enpp2, F3, Flt3, Fos, Foxn1, Foxp3, Hectd3, Hspb8, Ifi204, Ifi35, Ifit2, Ifng, Ifngr1, Il10, Il10ra, Il18, Il1r1, Il1r2, Il1rn,
Il27ra, Il6st, Ing4, Inpp5d, Irak2, Irak4, Irf1, Irf5, Itgb2, Itln1, Klhdc10, Lat2, Ldlr, Lepr, Lif, Lrrc19, Lrrc4c, Lsm3, Lyn, Marchf2, Marchf5, Mavs, Mc4r, Mefv, Mep1a,
Mir122, Mir146, Msmp, Myd88, N4bp1, Nckap1l, Ncoa3, Nfe2l2, Nfkbib, Nlrc3, Nlrp3, Nlrx1, Nmi, Nmu, Notch2, Pcsk1, Peli1, Pglyrp2, Pilrb1, Polg, Pomc, Prf1, Prkab1, Procr, Psmb10,
Ptger4, Ptgs2os, Ptpn6, Rab27a, Ramp1, Rdur, Retnlb, Rhbdd3, Rnf122, Scarb1, Sectm1a, Selenov, Serpine1, Sgms1, Sh3bp2, Siglec1, Siglece, Sirt3, Slc15a4, Smad3, Smg1, Smpdl3b, Snrnp40, Sod1, Spp1,
Sting1, Stk38, Stx11, Tbc1d23, Tbk1, Tfpi2, Thbd, Ticam1, Tlr4, Tlr7, Tmem106a, Tnf, Tnfaip8, Tnfaip8l2, Tnfrsf1a, Tollip, Tradd, Trafd1, Trem2, Trim38, Trim41, Trim8, Trp53, Txndc2, U90926,
Ube2s, Unc93b1, Usp18, Usp20, Usp49, Wwp2, Zcchc3, Zdhhc1, Zdhhc11, Zg16
